# abnormal ciliary motility

Organism: Homo sapiens
Source: Harmonizome dataset HPO Gene-Disease Associations
Set type: phenotype
Association: gene-phenotype associations by mapping disease genes to disease phenotypes
Measurement: association by data aggregation

Any anomaly of the normal motility of motile cilia. Evaluation of ciliary beat frequency and ciliary beat pattern requires high-speed videomicroscopy of freshly obtained ciliary biopsies that are maintained in culture media under controlled conditions. (Human Phenotype Ontology, HP_0012262)

Genes (14):
RSPH9, DNAAF19, DNAAF3, DNAAF11, DNAI1, DNAL1, DNAAF4, NME8, DNAAF5, DNAH11, RSPH4A, HYDIN, ODAD1, CCDC39

Link: http://compbio.charite.de/hpoweb/showterm?id=HP:0012262
